PMC9279158-41588 2022 1100 MOESM3 ESM.xlsx-Supplementary Table 2-HALLMARK UV RESPONSE DN
Homo sapiens, Enrichr library Rummagene signatures

Study: PMC9279158
Set type: gene sets mined from supplementary tables of open-access papers
Resource: https://rummagene.com/

Labelled down (85):
- PRDM2 (PR/SET domain 2)
- APBB2 (amyloid beta precursor protein binding family B member 2)
- PTPN21 (protein tyrosine phosphatase non-receptor type 21)
- CELF2 (CUGBP Elav-like family member 2)
- GJA1 (gap junction protein alpha 1)
- TENT4A (terminal nucleotidyltransferase 4A)
- BHLHE40 (basic helix-loop-helix family member e40)
- ADGRL2 (adhesion G protein-coupled receptor L2)
- WDR37 (WD repeat domain 37)
- RGS4 (regulator of G protein signaling 4)
- MGLL (monoglyceride lipase)
- DYRK1A (dual specificity tyrosine phosphorylation regulated kinase 1A)
- CACNA1A (calcium voltage-gated channel subunit alpha1 A)
- COL3A1 (collagen type III alpha 1 chain)
- NEK7 (NIMA related kinase 7)
- COL5A2 (collagen type V alpha 2 chain)
- ANXA2 (annexin A2)
- PDGFRB (platelet derived growth factor receptor beta)
- RXRA (retinoid X receptor alpha)
- CDON (cell adhesion associated, oncogene regulated)
- NIPBL (NIPBL cohesin loading factor)
- TJP1 (tight junction protein 1)
- FYN (FYN proto-oncogene, Src family tyrosine kinase)
- PMP22 (peripheral myelin protein 22)
- SMAD3 (SMAD family member 3)
- DUSP1 (dual specificity phosphatase 1)
- SCAF8 (SR-related CTD associated factor 8)
- LPAR1 (lysophosphatidic acid receptor 1)
- CDC42BPA (CDC42 binding protein kinase alpha)
- DDAH1 (dimethylarginine dimethylaminohydrolase 1)
- ERBB2 (erb-b2 receptor tyrosine kinase 2)
- COL11A1 (collagen type XI alpha 1 chain)
- COL1A2 (collagen type I alpha 2 chain)
- LDLR (low density lipoprotein receptor)
- INPP4B (inositol polyphosphate-4-phosphatase type II B)
- SNAI2 (snail family transcriptional repressor 2)
- DLC1 (DLC1 Rho GTPase activating protein)
- SLC67A1 (solute carrier family 67 member 1)
- YTHDC1 (YTH N6-methyladenosine RNA binding protein C1)
- NFKB1 (nuclear factor kappa B subunit 1)
- PRKAR2B (protein kinase cAMP-dependent type II regulatory subunit beta)
- NRP1 (neuropilin 1)
- ANXA2P2 (annexin A2 pseudogene 2)
- CAP2 (cyclase associated actin cytoskeleton regulatory protein 2)
- EFEMP1 (EGF-like fibulin extracellular matrix protein 1)
- PTEN (phosphatase and tensin homolog)
- ATP2B4 (ATPase plasma membrane Ca2+ transporting 4)
- SYNE1 (spectrin repeat containing nuclear envelope protein 1)
- ZMIZ1 (zinc finger MIZ-type containing 1)
- PIK3R3 (phosphoinositide-3-kinase regulatory subunit 3)
- BCKDHB (branched chain keto acid dehydrogenase E1 subunit beta)
- PTPRM (protein tyrosine phosphatase receptor type M)
- LAMC1 (laminin subunit gamma 1)
- ATP2C1 (ATPase secretory pathway Ca2+ transporting 1)
- PDLIM5 (PDZ and LIM domain 5)
- AGGF1 (angiogenic factor with G-patch and FHA domains 1)
- DLG1 (discs large MAGUK scaffold protein 1)
- PRKCA (protein kinase C alpha)
- COL1A1 (collagen type I alpha 1 chain)
- NOTCH2 (notch receptor 2)
- FZD2 (frizzled class receptor 2)
- ABCC1 (ATP binding cassette subfamily C member 1 (ABCC1 blood group))
- PEX14 (peroxisomal biogenesis factor 14)
- ANXA4 (annexin A4)
- FHL2 (four and a half LIM domains 2)
- PIK3CD (phosphatidylinositol-4,5-bisphosphate 3-kinase catalytic subunit delta)
- CITED2 (Cbp/p300 interacting transactivator with ED-rich tail 2)
- GCNT1 (glucosaminyl (N-acetyl) transferase 1)
- SDC2 (syndecan 2)
- KCNMA1 (potassium calcium-activated channel subfamily M alpha 1)
- F3 (coagulation factor III, tissue factor)
- KIT (KIT proto-oncogene, receptor tyrosine kinase)
- RASA2 (RAS p21 protein activator 2)
- SIPA1L1 (signal induced proliferation associated 1 like 1)
- FBLN5 (fibulin 5)
- PIAS3 (protein inhibitor of activated STAT 3)
- TFPI (tissue factor pathway inhibitor)
- GRK5 (G protein-coupled receptor kinase 5)
- ATP2B1 (ATPase plasma membrane Ca2+ transporting 1)
- IGFBP5 (insulin like growth factor binding protein 5)
- SCN8A (sodium voltage-gated channel alpha subunit 8)
- BDNF (brain derived neurotrophic factor)
- RBPMS (RNA binding protein, mRNA processing factor)
- DBP (D-box binding PAR bZIP transcription factor)
- CAV1 (caveolin 1)
